microRNA set: cortical endoplasmic reticulum (GO:0032541)
Species: Homo sapiens
Database: miEAA, GO Annotations indirect mature

microRNAs (90):
hsa-let-7b-5p, hsa-miR-1-3p, hsa-miR-1-5p, hsa-miR-1180-3p, hsa-miR-1225-5p, hsa-miR-1226-5p, hsa-miR-1231, hsa-miR-1236-3p, hsa-miR-124-3p, hsa-miR-125b-5p, hsa-miR-1270, hsa-miR-1304-5p, hsa-miR-1343-5p, hsa-miR-155-5p, hsa-miR-16-5p, hsa-miR-17-3p, hsa-miR-185-3p, hsa-miR-185-5p, hsa-miR-1914-3p, hsa-miR-192-5p, hsa-miR-2114-3p, hsa-miR-215-5p, hsa-miR-25-3p, hsa-miR-27a-3p, hsa-miR-27b-3p,
hsa-miR-3145-5p, hsa-miR-3174, hsa-miR-3175, hsa-miR-3184-5p, hsa-miR-3191-5p, hsa-miR-3650, hsa-miR-3689d, hsa-miR-423-5p, hsa-miR-4421, hsa-miR-4426, hsa-miR-4506, hsa-miR-4638-5p, hsa-miR-4647, hsa-miR-4662b, hsa-miR-4683, hsa-miR-4699-5p, hsa-miR-4711-3p, hsa-miR-4722-5p, hsa-miR-4728-5p, hsa-miR-4768-5p, hsa-miR-4778-3p, hsa-miR-484, hsa-miR-501-5p, hsa-miR-508-5p, hsa-miR-5194,
hsa-miR-520a-5p, hsa-miR-525-5p, hsa-miR-5699-3p, hsa-miR-593-3p, hsa-miR-6073, hsa-miR-6081, hsa-miR-615-3p, hsa-miR-6165, hsa-miR-620, hsa-miR-6515-3p, hsa-miR-660-3p, hsa-miR-6728-3p, hsa-miR-6731-5p, hsa-miR-6734-5p, hsa-miR-6738-5p, hsa-miR-6748-3p, hsa-miR-6755-5p, hsa-miR-6776-5p, hsa-miR-6783-5p, hsa-miR-6791-3p, hsa-miR-6793-3p, hsa-miR-6809-3p, hsa-miR-6818-3p, hsa-miR-6823-3p, hsa-miR-6829-3p,
hsa-miR-6833-3p, hsa-miR-6834-5p, hsa-miR-6850-3p, hsa-miR-6851-5p, hsa-miR-6861-5p, hsa-miR-6875-3p, hsa-miR-6895-3p, hsa-miR-769-3p, hsa-miR-7854-3p, hsa-miR-8055, hsa-miR-8069, hsa-miR-8085, hsa-miR-921, hsa-miR-92a-3p, hsa-miR-939-5p
